GO term: diphthine methyl ester synthase activity
Species: Homo sapiens
Database: Gene Ontology annotations
Description: Catalysis of the reaction: 2-[(3S)-amino-3-carboxypropyl]-L-histidyl-[translation elongation factor 2] + 4 S-adenosyl-L-methionine = diphthine methyl ester-[translation elongation factor 2] + 3 H+ + 4 S-adenosyl-L-homocysteine.
Identifier: GO:0141133
Parent terms: is a protein methyltransferase activity; is a S-adenosylmethionine-dependent methyltransferase activity
Aspect: molecular function
Evidence codes: EXP inferred from experiment; IEA electronic annotation; NAS non-traceable author statement

Genes annotated directly (1):
- DPH5 (diphthamide biosynthesis 5): enables, NAS PMID:15485916; EXP PMID:3346227; IEA
